Organism: Drosophila melanogaster
Source: Gene Ontology annotations
Aspect: molecular function
Evidence codes: IBA biological aspect of ancestor; IEA electronic annotation; ISS sequence or structural similarity

Genes annotated directly (4):
- Pop4: enables, IEA; ISS; IBA
- Pop5: enables, IEA; ISS
- Rpp14a: enables, ISS; IBA
- Rpp14b: enables, ISS; IBA

Genes annotated directly: enables, ISS (5):
Pop1, Rpp20, Rpp21, Rpp25, Rpp30

GO term: ribonuclease P RNA binding
Binding to RNA subunit of ribonuclease P.
Identifier: GO:0033204
Synonyms: RNase P RNA binding
Parent terms: is a RNA binding
